microRNA set: mir-32
Organism: Sus scrofa
Source: miEAA, miRBase Family precursor

microRNAs (1):
- ssc-mir-32
